# mannosyl-oligosaccharide mannosidase activity

Organism: Homo sapiens
Source: Harmonizome dataset GO Molecular Function Annotations 2015
Set type: molecular function

Catalysis of the hydrolysis of the terminal alpha-D-mannose residues in oligo-mannose oligosaccharides. (Gene Ontology, GO_0015924)

Genes (9):
MAN1A2, MAN1A1, EDEM2, EDEM3, MAN1C1, MAN2A1, EDEM1, MAN2A2, MAN1B1

Link: http://amigo.geneontology.org/amigo/term/GO:0015924
